17-beta hydroxysteroid dehydrogenase 3 deficiency
Xenopus tropicalis, Alliance of Genome Resources disease annotations

A pseudohermaphroditism characterized by undermasculinization in males including hypoplastic-to-normal internal genitalia with female external genitalia and the absence of a prostate, impaired testicular synthesis of testosterone resulting in insufficient formation of dihydrotestosterone during fetal development and resulting in pseudohermaphroditism in males that has material basis in homozygous or compound heterozygous mutation of the HSD17B3 gene on chromosome 9q22.

Identifier: DOID:0112248
Synonyms: 17-alpha ketosteroid reductase deficiency of testis; 17-beta-hydroxysteroid dehydrogenase deficiency; 17-Beta Hydroxysteroid Dehydrogenase III Deficiency; 17-Hydroxysteroid Dehydrogenase Deficiency; 17-ketoreductase deficiency; 17-ketosteroidreductase deficiency
Parent terms: is a autosomal recessive disease; is a gynecomastia; is a steroid inherited metabolic disorder; is a pseudohermaphroditism; is a 46, XY Disorders of Sex Development
Child terms with annotated genes: D-bifunctional protein deficiency (1)
Evidence codes: IEA electronic annotation

Associated genes (1):
- hsd17b3 (hydroxysteroid (17-beta) dehydrogenase 3): implicated via orthology, IEA based on HSD17B3 (Hsa), Hsd17b3 (Mmu)

Further genes annotated to more specific terms (1):
hsd17b4
